GO term: BMP binding
Species: Danio rerio
Database: Gene Ontology annotations
Description: Binding to a member of the bone morphogenetic protein (BMP) family.
Identifier: GO:0036122
Synonyms: bone morphogenetic protein binding
Parent terms: is a cytokine binding
Aspect: molecular function
Evidence codes: IBA biological aspect of ancestor

Genes annotated directly: enables, IBA (4):
- chrd (chordin)
- grem1b (gremlin 1b)
- nbl1 (NBL1, DAN family BMP antagonist)
- sostdc1b (sclerostin domain containing 1b)
